Organism: Mus musculus
Source: miEAA, GO Annotations indirect mature

microRNAs (36):
- mmu-miR-881-3p
- mmu-miR-19b-3p
- mmu-miR-3082-5p
- mmu-let-7b-5p
- mmu-miR-10a-5p
- mmu-miR-339-5p
- mmu-miR-466q
- mmu-miR-3089-5p
- mmu-miR-5119
- mmu-miR-342-3p
- mmu-miR-9-5p
- mmu-miR-3065-5p
- mmu-miR-425-5p
- mmu-miR-345-5p
- mmu-miR-3084-3p
- mmu-miR-546
- mmu-miR-26a-5p
- mmu-miR-1199-5p
- mmu-miR-1936
- mmu-miR-876-5p
- mmu-miR-1195
- mmu-miR-5101
- mmu-miR-298-5p
- mmu-miR-10b-5p
- mmu-miR-329-3p
- mmu-miR-378a-3p
- mmu-miR-665-3p
- mmu-miR-1955-5p
- mmu-miR-543-3p
- mmu-miR-669b-5p
- mmu-miR-709
- mmu-miR-1946a
- mmu-miR-340-5p
- mmu-miR-362-3p
- mmu-miR-706
- mmu-miR-804

microRNA set: regulation of transcription elongation by RNA polymerase II (GO:0034243)
